Organism: Homo sapiens
Source: Probes & Drugs

Targets (16):
- GABRA4 (gamma-aminobutyric acid type A receptor subunit alpha4): antagonist; biochemical pActivity 5.17; drug target
- GABRA6 (gamma-aminobutyric acid type A receptor subunit alpha6): antagonist; biochemical pActivity 5.17; drug target
- GABRA1 (gamma-aminobutyric acid type A receptor subunit alpha1): antagonist; biochemical pActivity 5.17; drug target
- GABRB3 (gamma-aminobutyric acid type A receptor subunit beta3): antagonist; biochemical pActivity 5.17; drug target
- GABRA5 (gamma-aminobutyric acid type A receptor subunit alpha5): antagonist; biochemical pActivity 5.17; drug target
- GABRB1 (gamma-aminobutyric acid type A receptor subunit beta1): antagonist; biochemical pActivity 5.17; drug target
- GABRB2 (gamma-aminobutyric acid type A receptor subunit beta2): antagonist; biochemical pActivity 5.17; drug target
- GABRG1 (gamma-aminobutyric acid type A receptor subunit gamma1): antagonist; biochemical pActivity 5.17; drug target
- GABRG3 (gamma-aminobutyric acid type A receptor subunit gamma3): antagonist; biochemical pActivity 5.17; drug target
- GABRE (gamma-aminobutyric acid type A receptor subunit epsilon): antagonist; biochemical pActivity 5.17; drug target
- GABRA2 (gamma-aminobutyric acid type A receptor subunit alpha2): antagonist; biochemical pActivity 5.17; drug target
- GABRP (gamma-aminobutyric acid type A receptor subunit pi): antagonist; biochemical pActivity 5.17; drug target
- GABRQ (gamma-aminobutyric acid type A receptor subunit theta): antagonist; biochemical pActivity 5.17; drug target
- GABRA3 (gamma-aminobutyric acid type A receptor subunit alpha3): antagonist; biochemical pActivity 5.17; drug target
- GABRG2 (gamma-aminobutyric acid type A receptor subunit gamma2): antagonist; biochemical pActivity 5.17; drug target
- GABRD (gamma-aminobutyric acid type A receptor subunit delta): antagonist; biochemical pActivity 5.17; drug target

Compound: ETIFOXINE
